Term: central precocious puberty
Species: Homo sapiens
Database: DISEASES (Jensen lab), knowledge channel; confidence from 1 to 5
Description: An endocrine system disease characterized by early activation of the hypothalamic-pituitary-gonadal axis resulting in development of secondary sexual characteristics before the age of 8 years in girls and 9 years in boys.
Identifier: DOID:0112308
Synonyms: gonadotropin-dependant precocious puberty
Parent terms: is a Precocious Puberty

Genes annotated directly (3):
- MKRN3 (makorin ring finger protein 3): confidence 5, MedlinePlus
- KISS1 (KiSS-1 metastasis suppressor): confidence 5, MedlinePlus
- KISS1R (KISS1 receptor): confidence 5, MedlinePlus
